# femoral chordotonal organ cap cell

Organism: Drosophila melanogaster
Source: Alliance of Genome Resources curated wild-type expression

Dendritic cap cell of a femoral chordotonal organ scolopidium (Mamiya et al., 2023). It connects a scolopale cell to a tendon (Mamiya et al., 2023).

Genes expressed here (1):
- pyx (pyrexia): (adult stage, in situ reporter) PMID:26028119

Identifier: FBbt:00052631
Synonyms: FeCO cap cell; femoral chordotonal organ dendritic cap cell
Parent terms: is a scolopidial dendritic cap cell; part of femoral chordotonal organ scolopidium
